protein depalmitoleylation (GO:1990697)
Homo sapiens, miEAA, GO Annotations indirect mature

microRNAs (1):
- hsa-miR-24-3p
